Relations of Homo sapiens FZD10 in curated interaction databases, through Pathway Commons

FZD10 interacts with ATP2B2 (IntAct/BioGRID) [PMID 28514442, 33961781]; ATP6V0A1 (IntAct/BioGRID) [PMID 28514442]; ATP6V0A2 (IntAct/BioGRID) [PMID 28514442, 33961781]; ATRIP (IntAct/BioGRID) [PMID 28514442, 33961781]; BTAF1 (IntAct/BioGRID) [PMID 28514442, 33961781]; CAND2 (IntAct/BioGRID) [PMID 28514442]; CCNDBP1 (IntAct/BioGRID) [PMID 32296183]; CERS6 (BioGRID) [PMID 33961781]; CIP2A (IntAct/BioGRID) [PMID 28514442, 33961781]; CRELD1 (IntAct/BioGRID) [PMID 28514442]; CYSRT1 (IntAct/BioGRID) [PMID 32296183]; DNAAF5 (BioGRID) [PMID 33961781]; DYM (IntAct/BioGRID) [PMID 28514442]; EBP (IntAct/BioGRID) [PMID 28514442, 33961781]; EIF2B3 (IntAct/BioGRID) [PMID 28514442, 33961781]; EIF2B4 (IntAct/BioGRID) [PMID 28514442, 33961781]; EIF2B5 (IntAct/BioGRID) [PMID 28514442, 33961781]; EVI5 (IntAct/BioGRID) [PMID 28514442, 33961781]; EVI5L (IntAct/BioGRID) [PMID 28514442, 33961781]; FAM241A (IntAct/BioGRID) [PMID 28514442, 33961781]; GEMIN4 (IntAct/BioGRID) [PMID 28514442, 33961781]; GLMN (IntAct/BioGRID) [PMID 28514442]; GNB4 (IntAct/BioGRID) [PMID 28514442]; GSTCD (IntAct/BioGRID) [PMID 28514442, 33961781]; HEATR3 (IntAct/BioGRID) [PMID 28514442, 33961781].
FZD10 interacts with HILPDA (IntAct) [PMID 15930302]; INTS1 (BioGRID) [PMID 33961781]; INTS12 (IntAct/BioGRID) [PMID 28514442]; IPO11 (IntAct/BioGRID) [PMID 28514442, 33961781]; IPO7 (IntAct/BioGRID) [PMID 28514442, 33961781]; IPO9 (IntAct/BioGRID) [PMID 28514442]; KRTAP1-1 (IntAct/BioGRID) [PMID 32296183]; KRTAP10-8 (IntAct/BioGRID) [PMID 32296183]; LGALS1 (IntAct/BioGRID) [PMID 28514442]; MFSD8 (BioGRID) [PMID 33961781]; MIGA1 (BioGRID) [PMID 33961781]; MYADM (IntAct/BioGRID) [PMID 28514442]; MYC (IntAct) [PMID 21150319]; NBPF19 (BioGRID) [PMID 32296183]; NCAPD2 (IntAct/BioGRID) [PMID 28514442, 33961781]; NCAPG (IntAct/BioGRID) [PMID 28514442, 33961781]; NCAPH (IntAct/BioGRID) [PMID 28514442, 33961781]; NOTCH2NLA (BioGRID) [PMID 32296183]; NOTCH2NLC (IntAct) [PMID 32296183]; NRP1 (IntAct/BioGRID) [PMID 28514442]; P4HB (IntAct/BioGRID) [PMID 32296183]; RINT1 (IntAct/BioGRID) [PMID 28514442, 33961781]; SAAL1 (IntAct/BioGRID) [PMID 28514442, 33961781]; SETX (IntAct/BioGRID) [PMID 28514442, 33961781]; SLC39A1 (IntAct/BioGRID) [PMID 28514442].
FZD10 interacts with SMC2 (IntAct/BioGRID) [PMID 28514442]; TBC1D9B (IntAct/BioGRID) [PMID 28514442]; THADA (IntAct/BioGRID) [PMID 28514442, 33961781]; TMED8 (IntAct/BioGRID) [PMID 28514442, 33961781]; TMEM79 (BioGRID) [PMID 32924931]; TNPO2 (IntAct/BioGRID) [PMID 28514442, 33961781]; TNPO3 (IntAct/BioGRID) [PMID 28514442, 33961781]; TRIM25 (BioGRID) [PMID 29117863]; TSPAN15 (IntAct/BioGRID) [PMID 28514442, 33961781]; VEZT (IntAct/BioGRID) [PMID 28514442, 33961781]; VPS8 (IntAct/BioGRID) [PMID 28514442, 33961781]; XPO4 (IntAct/BioGRID) [PMID 28514442, 33961781]; XPO7 (IntAct/BioGRID) [PMID 28514442, 33961781]; YIPF3 (IntAct/BioGRID) [PMID 28514442, 33961781]; ZW10 (IntAct/BioGRID) [PMID 28514442, 33961781].